Organism: Homo sapiens
Source: Enrichr library CM4AI U2OS Protein Localization Assemblies
Set type: subunits of a protein complex or assembly
Resource: https://cm4ai.org/

Genes (16):
AAGAB, AAK1, AMPH, AP1B1, AP2A1, AP2A2, DNM3, EPS15, EPS15L1, FCHSD1, FCHSD2, ITSN2, NECAP2, PICK1, SNX9, SYNJ1

Gene list: ENDOCYTIC PATHWAY REGULATION AND VESICLE TRAFFICKING
